Organism: Canis lupus familiaris
Source: Gene Ontology annotations
Aspect: cellular component
Evidence codes: EXP inferred from experiment; IBA biological aspect of ancestor; IDA direct assay; IEA electronic annotation; ISS sequence or structural similarity

Genes annotated directly (17):
- CFTR (CF transmembrane conductance regulator): located in, IEA; ISS
- SNX7 (sorting nexin 7): is active in, IBA; IEA | located in, IEA
- ERBB2 (erb-b2 receptor tyrosine kinase 2): located in, IEA; ISS
- ADRB1 (adrenoceptor beta 1): located in, ISS
- CLN3 (CLN3 lysosomal/endosomal transmembrane protein, battenin): located in, IEA; ISS
- AP4M1 (adaptor related protein complex 4 subunit mu 1): located in, IDA PMID:11802162; IEA
- FZD5 (frizzled class receptor 5): colocalizes with, IEA
- TLR3 (toll like receptor 3): is active in, IEA | located in, IEA
- DTX3L (deltex E3 ubiquitin ligase 3L): colocalizes with, IEA
- SNX4 (sorting nexin 4): is active in, IEA
- ITCH (itchy E3 ubiquitin protein ligase): colocalizes with, IEA
- BLOC1S1 (biogenesis of lysosomal organelles complex 1 subunit 1): part of, IEA
- APP (amyloid beta precursor protein): located in, IEA; ISS | part of, ISS
- MYO1D (myosin ID): located in, EXP PMID:11208135; IEA
- RAB5A (RAB5A, member RAS oncogene family): is active in, IBA | located in, ISS; IEA
- LRP6 (LDL receptor related protein 6): colocalizes with, IEA | located in, IEA
- RAB22A (RAB22A, member RAS oncogene family): located in, EXP PMID:11870209; EXP PMID:16537905; EXP PMID:8126105; IEA | is active in, IBA

Genes annotated directly: is active in, IBA | located in, IEA (33):
- A0A8I3MTP2
- A0A8I3Q617
- ANKRD27 (ankyrin repeat domain 27)
- AOC3 (amine oxidase copper containing 3)
- ATP6V0D1 (ATPase H+ transporting V0 subunit d1)
- CD22 (CD22 molecule)
- EHD1 (EH domain containing 1)
- EHD3 (EH domain containing 3)
- EHD4 (EH domain containing 4)
- HGS (hepatocyte growth factor-regulated tyrosine kinase substrate)
- LDLRAP1 (low density lipoprotein receptor adaptor protein 1)
- LOC119868814 (WASH complex subunit 2-like)
- LTF (lactotransferrin)
- MGRN1 (mahogunin ring finger 1)
- NEURL1B (neuralized E3 ubiquitin protein ligase 1B)
- NEURL3 (neuralized E3 ubiquitin protein ligase 3)
- PHETA1 (PH domain containing endocytic trafficking adaptor 1)
- PHETA2 (PH domain containing endocytic trafficking adaptor 2)
- PLEKHF1 (pleckstrin homology and FYVE domain containing 1)
- PLEKHF2 (pleckstrin homology and FYVE domain containing 2)
- PPP1R21 (protein phosphatase 1 regulatory subunit 21)
- PTPN1 (protein tyrosine phosphatase non-receptor type 1)
- RPS6KC1 (ribosomal protein S6 kinase C1)
- SIGLEC1 (sialic acid binding Ig like lectin 1)
- SNX13 (sorting nexin 13)
- SNX16 (sorting nexin 16)
- SNX17 (sorting nexin 17)
- SNX27 (sorting nexin 27)
- SNX31 (sorting nexin 31)
- USP10 (ubiquitin specific peptidase 10)
- VPS8 (VPS8 subunit of CORVET complex)
- WASHC1 (WASH complex subunit 1)
- WDFY2 (WD repeat and FYVE domain containing 2)

Genes annotated directly: located in, IEA (138):
TMEM108, SAMD9L, RABGEF1, TMEM127, SLC30A10, CHMP1A, SORL1, CLCN3, VPS28, A0A8I3N2E1, VPS16, PACSIN2, SORT1, CRYZL1, ECPAS, PLD4, SNX30, ARRDC4, RAB32, ALS2, RAB29, MMGT1, SNX6, ATP11A, PTPN23,
WASHC2C, SLC35D3, CLCN4, F2R, SNX1, NIPA1, KIAA0319, SNX32, SH3GL2, ZFYVE16, TGFBRAP1, ARAP1, TICAM2, TBC1D16, TRAK1, SLC11A2, PLEKHJ1, WIPF3, NTRK1, MVB12B, UVRAG, CYTIP, RIN3, FERRY3, VPS33A,
GATD1, APBB2, PXK, RAB31, RNF11, NOC4L, VPS4A, MAP2K1, APPL1, MELTF, MIB2, TRIM27, LDLR, STX6, TSG101, HTT, TRIM3, ATP11B, HAVCR2, INPP5F, CLCN5, TMEM230, MYO1B, GGA1, LMTK2,
RAB11FIP5, KIFC1, TM9SF4, SLC9A9, VIPAS39, F2RL1, ANKFY1, EHD2, RASEF, TBCK, WASHC5, SLC9A6, DYSF, NF2, APOA5, ENTR1, ANGPTL3, MAP2K2, PHB1, WDFY1, RUBCN, GPER1, TLR4, SGK3, STEAP2,
LRP1, CNTNAP2, OCRL, PLEKHA3, VPS11, ARRDC3, VPS35, BACE1, ZFYVE9, RABGAP1L, LIPG, ANKRD13B, ASTN2, DNER, ZFYVE26, NIPA2, RCSD1, ACKR1, WASF2, LOC477072, TBC1D2B, KCNQ1, EEA1, CORO1A, RABEP1,
DBNL, SNX5, BLTP3B, EPHA4, VPS33B, STX8, FGD2, VPS26B, RABEP2, SLC9A3, RHOB, USP8, FKBP15

Genes annotated directly: is active in, IBA (5):
- ATP6V0D2 (ATPase H+ transporting V0 subunit d2)
- NSG1 (neuronal vesicle trafficking associated 1)
- NSG2 (neuronal vesicle trafficking associated 2)
- RAB20 (RAB20, member RAS oncogene family)
- RAB5C (RAB5C, member RAS oncogene family)

Genes annotated directly: located in, ISS; IEA (8):
ACKR3 ADRB2 CLN6 COMMD1 CXCR4 PSEN1 RAB1A TACR1

Further genes annotated to more specific terms (87):
A0A8I3M9M7, A0A8I3S2R9, ABCB6, APPL2, ARL8B, ATP11C, ATP13A3, ATP7A, CLIP3, CLVS1, CLVS2, DAGLA, DNAJC13, DOP1B, EGFR, EPHA8, EPHB1, EPS15, GGA2, GGA3, GPR65, GRIPAP1, HPS6, INPP4A, INPP5B,
KCNH1, LAMP3, LAMP5, LDLRAD4, MAPKAP1, MARCHF1, MARCHF3, MARCHF8, MON2, MTMR2, NAPEPLD, NEU3, NTRK2, OR51E2, OSBPL6, PDLIM4, PI4K2B, PICK1, PIKFYVE, PLA2G4E, PLD3, PLPP2, PMEPA1, PML, RAB14,
RAB21, RAB44, RAB4A, RAB4B, RCC2, RUFY1, SH3GL1, SLC15A4, SLC1A1, SLC31A1, SLC39A14, SNX12, SNX2, SNX20, SNX21, SNX3, SNX8, SORCS2, SPHK1, STAM, STAM2, STX12, STX7, SYNDIG1, TECPR1,
TLR9, TMEM163, TMEM184A, TMEM207, TPCN1, VAMP8, VPS41, VTI1B, WDR81, WDR91, WIPI1, ZFYVE28

GO term: early endosome
A membrane-bounded organelle that receives incoming material from primary endocytic vesicles that have been generated by clathrin-dependent and clathrin-independent endocytosis; vesicles fuse with the early endosome to deliver cargo for sorting into recycling or degradation pathways.
Identifier: GO:0005769
Parent terms: is a endosome
Child terms with annotated genes: early endosome membrane (122); postsynaptic early endosome (4)
